regulation of adherens junction organization
Canis lupus familiaris, Gene Ontology annotations

Any process that modulates the frequency, rate or extent of adherens junction organization.

Identifier: GO:1903391
Synonyms: regulation of adherens junction assembly and maintenance; regulation of adherens junction organisation
Parent terms: is a regulation of cellular component organization
Regulates: regulates adherens junction organization
Child terms with annotated genes: positive regulation of adherens junction organization (2)
Aspect: biological process
Evidence codes: IEA electronic annotation

Genes annotated directly (1):
- RDX (radixin): involved in, IEA

Further genes annotated to more specific terms (2):
PTPN23 ADD1
